Organism: Sus scrofa
Source: Gene Ontology annotations
Aspect: biological process
Evidence codes: IEA electronic annotation

Genes annotated directly: involved in, IEA (7):
- ANGEL2 (angel homolog 2)
- RPS13 (ribosomal protein S13)
- RPS26 (ribosomal protein S26)
- PTBP3 (polypyrimidine tract binding protein 3)
- PTBP1 (polypyrimidine tract binding protein 1)
- PTBP2 (polypyrimidine tract binding protein 2)
- TMBIM6 (transmembrane BAX inhibitor motif containing 6)

Further genes annotated to more specific terms (9):
PCBP4, RBM20, RNPS1, SAP18, SRSF10, SRSF4, SRSF7, SRSF9, U2AF2

GO term: negative regulation of RNA splicing
Any process that stops, prevents, or reduces the frequency, rate or extent of RNA splicing.
Identifier: GO:0033119
Parent terms: is a negative regulation of gene expression; is a regulation of RNA splicing
Regulates: negatively regulates RNA splicing
Child terms with annotated genes: negative regulation of mRNA splicing, via spliceosome (10)
